Organism: Mus musculus
Source: Gene Ontology annotations
Aspect: molecular function
Evidence codes: IBA biological aspect of ancestor; IDA direct assay; IEA electronic annotation; ISO sequence orthology; ISS sequence or structural similarity; TAS traceable author statement

Genes annotated directly (5):
- Ckmt1: enables, IEA; IBA; ISO
- Ckm: enables, IDA PMID:15601660; IDA PMID:16371353; IDA PMID:24177035; IDA (occurs in plasma) PMID:6583703; 4 more
- Ckmt2: enables, TAS PMID:11459927; IEA; IBA
- Map4k4: enables, ISO
- Ckb: enables, IDA PMID:10481911; IDA (occurs in brown adipose tissue; positively regulates adaptive thermogenesis; part of futile creatine cycle; has input creatine zwitterion; has output N-phosphocreatinate(2-)) PMID:33597756; IEA; IBA; 1 more

GO term: creatine kinase activity
Catalysis of the reaction: ATP + creatine = N-phosphocreatine + ADP + 2 H+.
Identifier: GO:0004111
Parent terms: is a kinase activity; is a phosphotransferase activity, nitrogenous group as acceptor
